Phenotype: pectoral fin motor nerve 1
Species: Danio rerio
Database: ZFIN single-gene phenotypes, by affected structure or process
Description: Pectoral fin motor nerve that enters the fin from the dorsal side of the fin rostral of all other motor nerves and innervates the dorsal side of the pectoral fin.
Identifier: ZFA:0005439
Parent terms: is a pectoral fin motor nerve
Aspect: zebrafish anatomy

Genes whose perturbation gives this phenotype (1):
- foxc1a (forkhead box C1a): (motor neuron axon guidance process quality) foxc1a<p162/p162>; ml2Tg ZDB-PUB-150212-4
